Transcription factor: TBX1 (T-box transcription factor 1)
Species: Homo sapiens
Database: ChEA3, ARCHS4 co-expression library
Content: the 300 genes whose expression follows the factor's most closely across public RNA-seq samples

Co-expressed genes (300):
CHCHD10, PCCB, TNFSF12, CCHCR1, HMX1, PCSK4, DYRK1B, MRPS12, GOLGA6L7, NRARP, CCDC188, FAM187B, OR4A21P, HOMER2P2, CFAP144P1, RNF151, SPATA3, GARIN5B, PRR30, DNAAF3, SYPL2, GOLGA6L2, FHL3, SCN4A, MYH7B,
PSENEN, CIMAP1D, ASB10, TSSK2, STPG3, GOLGA6L22, H1-7, KLHL38, MYLK2, ACTRT2, DNAJB8, SPPL2C, TBC1D28, PRM3, COX6A2, TPPP2, ACTL7B, SF3A2, TXNDC2, TMOD4, GOLGA6L10, STAC3, SEMA6C, ANKRD23, PERM1,
DUSP13B, CCDC185, UCP3, GOLGA6D, PYGM, CKM, TMEM191C, GARIN6, MYOZ1, SMO, GOLGA6L3P, ZMYND19, GOLGA6L5P, ZBTB47, SMCP, SPATA31D5P, AKAP1, SPATA31F1, ACTA1, ADSS1, SPATA31A1, PKN3, MROH5, MYBPC2, UBQLN3,
GARIN3, MYOT, TNNT1, SMTNL2, GOLGA6B, CACNA1S, KIF2B, CASQ1, GTF2IP20, SMTNL1, MYADML2, SAMD11, FBP2, ENO3, LRRC61, EVX2, RPL3L, ZNF703, GOLGA6L6, GLYCAM1, TNNT3, DHRS7C, SPATA31D1, TRIM54, FITM1,
TBC1D3P2, PGAM2, SGCA, SLN, CACNG1, SENP3, TNNI2, SLC25A1P3, ACSBG2, DVL1, GOLGA2P6, MACROD1, GARIN1B, TCAP, SRRM5, CDT1, SPATA31C2, PRMT7, DDX54, LBX1, RCC2P5, VGLL2, GPS1, SPEG, DUSP21,
COQ8A, ADAM6, SMKR1, IGKV2-14, TMEM191A, HOMER2P1, ODF1, ATP2A1, AMPD1, TNNC2, KLHL40, PACSIN3, TRIM42, TMEM38A, PFN3, TMCO5B, H1-9P, TBC1D3B, RYR1, ASB12, SMCO1, KCNJ12, MYH2, MAPK12, MB,
MYF6, HLA-F, BPIFA3, TBC1D3P1, HES4, TSSK1B, HJV, VN1R32P, LRRC14B, CCDC196, OR4N1P, DUSP29, CAPN15, CCDC54, PRM2, MYBPC1, NPIPB4, GTF2IP12, FSCB, JPH2, OR2H1, TXLNB, CARM1, CABS1, RPL27,
ZNF598, MTND2P20, SLC25A10, KIF1C, ACTN3, FNDC8, MYPN, ZNF768, SPATA31A3, TCP11, GARIN4, RNASEH1P2, GOLGA6L17P, JPH1, KBTBD13, MYL1, ACTRT1, AP2A1, SPZ1, TSSK6, SPATA31D3, SPANXN5, SPATA31E1, CDCA4P3, PRKAG3,
CCDC106, UBL4B, HOXD13, NCLN, MYOZ3, TNP1, LRRC20, DCXR, UBQLNL, CLCN1, MAZ, SRL, OBSCN, GYS1, AKT1S1, PGK2, HOXC4, CORO6, FBF1, TBC1D3F, SPATA31A5, PPP1R2C, SPATA31F2P, PHKA1, CST8,
KLHL41, MYL11, SPATA31C1, NRAP, TELO2, ASB2, HMG20B, APOBEC2, NUP210P1, MYO18B, CCDC63, SPATA32, NSUN4, TMEM52, LELP1, YBX3, TBC1D3G, SNTA1, LDB3, OR2T10, SH3BGR, ETNK2, MEX3B, TMEM191B, PDLIM3,
VARS1, TNNC1, GOLGA6C, RTN2, ANKRD2, ZDHHC19, SORBS3, P2RY11, PLPP7, NT5C1A, ELOA2, CEP170B, RAC3, RAD23A, LMOD2, TTLL8, TRIP6, PPP1R3A, FAM238B, PRNT, GARIN2, LRRC30, CKMT2, PELP1, TBC1D26,
CACNG6, CAV3, CBY2, ZC3H18, OR7E156P, ACTL9, CALML6, LRRC39, ZNF358, MYOM3, DCAF6, ACTN2, MUSTN1, FOXO6, UBAC1, ZNF503, HOXB9, ISL2, AKAP4, ATAD3A, MTA1, CTDNEP1, TCEA3, IRX6, FBRSL1
